Organism: Mus musculus
Source: MSigDB 2026.2.Mm, Mammalian Phenotype Ontology

Members (10):
Agpat3, Arl6, Bbs1, Clcn2, Oat, Prph2, Rho, Rorb, Rp1, Rs1

Set: MP_DISORGANIZED_PHOTORECEPTOR_INNER_SEGMENT
derangement of the pattern of the photoreceptor region which contains the machinery of the cell (mitochondria, golgi, endoplasmic reticulum, etc) and where opsin molecules are assembled and passed to be part of the outer segment region
Exact source: MP:0008581
